Compounds and their targets, Probes & Drugs
Organism: Homo sapiens
Each line gives the genes, then the name.

ADRA2B (biochemical pActivity 5.85); ADRA1D (antagonist; biochemical pActivity 8.8; cellular pActivity 8.8) -> (R)-9s
ADRA2B (biochemical pActivity 7.74); ADRA2A (biochemical pActivity 8.06) -> MPV 295
ADRA2B (biochemical pActivity 9.24); ADRA2A (biochemical pActivity 9.7) -> ETHOXY-IDAZOXAN
ADRA2B (biochemical pActivity 9.32); ADRA2A (biochemical pActivity 9.44) -> L-654,284
ADRA2B (cellular pActivity 5.68); ADRA2A (cellular pActivity 6.34); ADRA2C (cellular pActivity 8.03) -> PD092422
ADRA2B (cellular pActivity 5.81); ADRA2A (cellular pActivity 6.85); ADRA2C (cellular pActivity 8.38) -> PD092424
ADRA2B (cellular pActivity 6.07); ADRA2A (cellular pActivity 7.38); ADRA2C (cellular pActivity 9.1) -> PD092426
ADRA2B (cellular pActivity 6.43); ADRA2A (cellular pActivity 6.4); ADRA2C (cellular pActivity 7.72) -> PD092406
ADRA2B (cellular pActivity 6.48); ADRA2A (cellular pActivity 6.87); ADRA2C (cellular pActivity 8.02) -> PD092410
ADRA2B (cellular pActivity 6.52); ADRA2A (cellular pActivity 6.07); ADRA2C (cellular pActivity 7.96) -> PD092416
ADRA2B (cellular pActivity 6.8); ADRA2A (cellular pActivity 6.69); ADRA2C (cellular pActivity 8.1) -> PD092408
ADRA2B (partial agonist; biochemical pActivity 8.4) -> A-1262543
ADRA2C -> guanabenz
ADRA2C (agonist) -> REZATOMIDINE
ADRA2C (antagonist; biochemical pActivity 10.55; drug target) -> ORM-12741
ADRA2C (antagonist; biochemical pActivity 7.7); RORB (antagonist; biochemical pActivity 7.7) -> all-trans-4-Oxoretinoic acid
ADRA2C (antagonist; biochemical pActivity 8.42); ADRA2B (biochemical pActivity 7.64); ADRA2A (biochemical pActivity 6.96) -> ORM-13070
ADRA2C (antagonist; biochemical pActivity 9.35) -> ORM-10921
ADRA2C (biochemical pActivity 4.82); ADRA2B (biochemical pActivity 5.02); ADRA2A (cellular pActivity 4.58) -> LEVODROPROPIZINE
ADRA2C (biochemical pActivity 4.85) -> MEBICAR
ADRA2C (biochemical pActivity 5.06); ADRA2A (biochemical pActivity 5.02) -> PD128587
ADRA2C (biochemical pActivity 5.48); ADRB3 (biochemical pActivity 5.44); ADRA2B (biochemical pActivity 5.35) -> BI-1230
ADRA2C (biochemical pActivity 5.58); HRH2 (antagonist; drug target) -> LAFUTIDINE
ADRA2C (biochemical pActivity 5.77; cellular pActivity 5.77); ADRA2A (cellular pActivity 6.14); ADRA2B (cellular pActivity 5.42) -> GNF-PF-2857
ADRA2C (biochemical pActivity 6.18); TMEM97 (biochemical pActivity 5.71); GABRA1 (biochemical pActivity 6.6) -> BAY-207
ADRA2C (biochemical pActivity 6.76); ADRA2A (biochemical pActivity 7.84); ADRA2B (biochemical pActivity 6.9) -> LEVLOFEXIDINE
ADRA2C (biochemical pActivity 7.12); ADRA1A (biochemical pActivity 9.04) -> BUTANSERIN
ADRA2C (biochemical pActivity 7.64) -> Fadaltran
ADRA2C (biochemical pActivity 8.55); ADRA1A (biochemical pActivity 8.1) -> METRENPERONE
ADRA2C (cellular pActivity 4.15) -> SD-215748
ADRA2C (cellular pActivity 5.06); ADRA2A (cellular pActivity 5.51); ADRA2B (cellular pActivity 5.03) -> PD177893
ADRA2C (cellular pActivity 7.56); ADRA2B (cellular pActivity 7.24); ADRA2A (cellular pActivity 6.54) -> PD241746
ADRA2C (modulator) -> ECABAPIDE
ADRB1 -> PD133315
ADRB1 -> PD133317
ADRB1 (agonist); ADRB2 (agonist); ADRB3 (agonist) -> ARBUTAMINE
ADRB1 (agonist; biochemical pActivity 6.6) -> T-0509
ADRB1 (agonist; biochemical pActivity 7.44; cellular pActivity 7.44); ADRB3 (agonist; biochemical pActivity 5.52); ADRB2 (agonist; biochemical pActivity 9.22; cellular pActivity 9.22; drug target) -> ABEDITEROL
ADRB1 (agonist; biochemical pActivity 8.0) -> (-)-Ro 363
ADRB1 (agonist; drug target) -> FOSLEVODOPA
